Disease: retinitis pigmentosa 10
Species: Caenorhabditis elegans
Database: Alliance of Genome Resources disease annotations
Description: A retinitis pigmentosa that has material basis in mutation in the IMPDH1 gene on chromosome 7q32.
Identifier: DOID:0110388
Synonyms: RP10
Parent terms: is a autosomal dominant disease; is a retinitis pigmentosa
Evidence codes: IEA electronic annotation

Associated genes (1):
- T22D1.3 (CBS domain-containing protein;Inosine-5'-monophosphate dehydrogenase): implicated via orthology, IEA based on IMPDH1 (Hsa)
